Phenotype: sensitive to fluconazole
Species: Schizosaccharomyces pombe
Database: PomBase single-locus phenotype annotations
Description: A phenotype observed in the vegetative growth phase of the life cycle in which cells show increased sensitivity to fluconazole. Cells stop growing (and may die) at a concentration of fluconazole that allows wild type cells to grow.
Identifier: FYPO:0003853
Synonyms: hypersensitive to fluconazole; sensitive to fluconazole during vegetative growth
Parent terms: is a increased sensitivity to chemical during vegetative growth

Genes whose perturbation gives this phenotype (5):
- ccr1 (NADPH--hemoprotein reductase): ccr1delta (deletion, cell growth assay) PMID:32571823; ccr1-1 (amino_acid_mutation, Not assayed or wild type, cell growth assay) PMID:32571823
- bfr1 (plasma membrane brefeldin A efflux transporter Bfr1): bfr1delta (deletion, cell growth assay) PMID:21340088
- pap1 (DNA-binding transcription factor, oxidative stress-responsive Pap1/Caf3): pap1delta (deletion, cell growth assay) PMID:12063243
- gst2 (glutathione S-transferase Gst2): gst2delta (deletion, cell growth assay) PMID:12063243
- gst3 (glutathione S-transferase Gst3): gst3delta (deletion, cell growth assay) PMID:12063243
